Relations of Homo sapiens SLC15A2 in MSigDB transcription factor motif sets, through Pathway Commons

SLC15A2 has its expression controlled by HAND1; NF1; NR3C1.